TG(20:2n6/22:2(13Z,16Z)/o-18:0)
Homo sapiens, Harmonizome dataset HMDB Metabolites of Enzymes

Link: http://www.hmdb.ca/metabolites/HMDB53536
Set type: metabolite
Association: protein-metabolite associations by manual literature curation
Measurement: association by literature curation

Genes (34):
APOA1, APOA4, APOA5, APOB, APOC3, APOE, CD36, CEL, CES1, CETP, CPT1A, CPT1B, CPT2, DGAT1, DGAT2, LIPA, LIPC, LIPE, LIPF, LIPG, LPL, MGLL, MOGAT1, MOGAT2, MOGAT3,
MTTP, P4HB, PLB1, PNLIP, PNLIPRP1, PNLIPRP2, PNPLA3, PNPLA4, SLC27A1
